ClinVar Gene-Phenotype Associations
Organism: Homo sapiens
Source: Harmonizome
SNP-phenotype associations curated by ClinVar users from various sources

## Craniodiaphyseal dysplasia, autosomal dominant
Genes: SOST

## Endplate acetylcholinesterase deficiency
Genes: COLQ

## Neurodegeneration with brain iron accumulation 2b
Genes: PLA2G6

## Lig4 syndrome
A combined T cell and B cell immunodeficiency that is caused by a mutatino in the LIG4 gene, a DNA ligase, encoding a protein essential for V(D)J recombination and DNA double-strand break (DSB) repair through nonhomologous end joining (NHEJ). Patients present with immunodeficiency and developmental and growth delay. (Human Disease Ontology, DOID_0060021)
Genes: LIG4

## Ciliary dyskinesia, primary, 12
Genes: RSPH9

## Shprintzen-Goldberg syndrome
Genes: KIFBP, SKI

## Proteinuria, low molecular weight, with hypercalciuria and nephrocalcinosis
Genes: CLCN5

## Maturity-onset diabetes of the young, type 7
Genes: KLF11

## Zunich neuroectodermal syndrome:Zunich neuroectodermal syndrome
Genes: PIGL

## Autoimmune disease, multisystem, infantile-onset
Genes: STAT3

## Mental retardation, autosomal recessive 40
Genes: TAF2

## Polycystic kidney disease, infantile type
Genes: PKHD1

## Noonan syndrome 7
Genes: BRAF

## Coronary artery disease, autosomal dominant 2
Genes: LRP6

## Atrial septal defect 3
Genes: MYH6

## Craniofrontonasal dysplasia
OMIM mapping confirmed by DO. [SN]. (Human Disease Ontology, DOID_14737)
Genes: EFNB1

## Joubert syndrome 7
Genes: RPGRIP1L

## Primary hypertrophic osteoarthropathy, autosomal recessive 2
Genes: SLCO2A1

## Immunodeficiency 20
Genes: FCGR3A

## Congenital muscular dystrophy-dystroglycanopathy with brain and eye anomalies, type A8
Genes: POMGNT2

## Peroxisome biogenesis disorder 13A
Genes: PEX14

## Sick sinus syndrome 2, autosomal dominant
Genes: HCN4

## Hereditary pancreatitis
Genes: CTRC, PRSS1, SPINK1

## Deafness, autosomal recessive 24
Genes: RDX

## Sialic acid storage disease, severe infantile type
Genes: SLC17A5

## Deafness, autosomal dominant 56
Genes: TNC

## Epiphyseal chondrodysplasia, miura type
Genes: NPR2

## Kininogen deficiency, total
Genes: KNG1

## Thrombocytopenia 4
Genes: CYCS

## Cardiomyopathy:Familial hypertrophic cardiomyopathy 4
Genes: MYBPC3

